GO term: protein O-linked glycosylation via galactose
Species: Rattus norvegicus
Database: Gene Ontology annotations
Description: A glycoprotein biosynthetic process starting with the covalent linkage of galactose via a beta-glycosidic bond to the oxygen atom of the hydroxyl group of a hydroxyproline, a hydroxylysine, a serine or a threonine in a protein, which can be further elongated with the sequential addition of sugar units resulting in the formation of a protein O-linked glycan. Hydroxylysine modification occurs in the endoplasmic reticulum and is predominantly found in collagen. Hydroxyproline modification occurs in the Golgi and is found only in plant proteins.
Identifier: GO:0180062
Parent terms: is a protein O-linked glycosylation
Aspect: biological process
Evidence codes: ISO sequence orthology; ISS sequence or structural similarity

Genes annotated directly (2):
- Colgalt1 (collagen beta(1-O)galactosyltransferase 1): involved in, ISO
- Plod3 (procollagen-lysine, 2-oxoglutarate 5-dioxygenase 3): involved in, ISS; ISO
